Set: PMC10825793__F3
Species: Homo sapiens
Database: Harmonizome dataset PFOCR Pathway Figure Associations 2024
Description: EBV-miRNAs modulating inflammatory signaling pathways (Pathway Figure Optical Character Recognition, )
Study: PMC10825793
Link: https://pfocr.wikipathways.org/figures/PMC10825793__F3.html
Set type: pathway
Association: protein-pathway associations extracted from figures in published literature
Measurement: association by literature curation

Genes (11):
CHUK, JUN, MAVS, TNF, TLR2, TRADD, IRF7, JAK3, VAV2, FYN, FOS
